Organism: Homo sapiens
Source: ChEA3 tissue library, ovary
Content: genes co-expressed with the factor in samples of this tissue

Co-expressed genes (300):
ZNF260, ZNF573, ZNF529, MRPS35, ZNF146, HBP1, PEX2, CGRRF1, ZNF571, MOB4, ELMOD2, ATP5PO, PSMD8, PCNP, SMU1, MYNN, MED21, PSENEN, SCOC, FASTKD2, IFT52, ATP6V1G1, C19orf33, C3orf38, CXADR,
SPCS1, COPS2, HIGD1A, SLC35A5, FAM162A, ZNF701, FAM204A, NCK1, TXNL1, SINHCAF, PRKRA, CDC42, MGST2, ZNF569, FAM32A, MRPL13, SDHAF3, EIF3M, NIPSNAP3A, ZNF410, TMEM50B, CEP70, ZMPSTE24, SUMO1, ZNF607,
LAMTOR3, COMMD2, SPTY2D1, LMBRD1, CAPZA2, COMMD3, LZIC, RNF13, C5orf15, ZNF649, MIER1, PPA1, RAB18, LACTB2, ETFRF1, GSKIP, TMEM59, ZNF140, COXFA4, ORC5, ARF4, PSME2, IFI27, AP5M1, IFT57,
ZNF322, STK17B, ING3, ARL6IP5, TMEM128, PPP1CB, LIN7C, COMMD10, UBXN2B, DCUN1D1, MAGT1, ATP5PB, SRP9, CRIPT, TRMT10C, GGPS1, PLSCR1, ASNSD1, SHOC2, CHODL, TMEM230, CREB1, ZNF148, SPINT2, TMEM14A,
C1GALT1C1, ZNF829, TMED10, RBBP4, C6orf62, TRAM1, ZNF780B, UBA3, GABPA, ARL14EP, ZNF468, PARD6B, TMEM267, PSMA6, NDUFA5, ERGIC2, YPEL5, NSL1, WDR48, TRAM1L1, SKP1, PSMD10, MAGED2, PDCD10, CHMP5,
ATP5ME, B2M, TES, TXNDC16, TSPAN6, ASAH1, PPP2R5C, CD69, TRUB1, CGGBP1, OSER1, ZNF461, LNX1, CNIH1, CDC23, PRELID3B, NSMCE2, PPA2, MAT2B, SEC22A, CEP20, ARFIP1, LAMP2, NDUFB9, ARMC8,
POT1, SLPI, CFAP36, MRPL50, KIAA0040, MAP9, OMA1, ARPC5, NIT2, RABL3, B3GALT1, ATP5PF, ATP5MF, TIMMDC1, BAG5, HSD17B12, CCDC126, THNSL1, SRSF3, ATRAID, VTA1, ATP6AP2, ILF2, TRAF6, FOXN2,
NME5, SMPDL3B, C1D, ADD3, RRAGB, TCAIM, PSME1, IFITM1, RNF141, GALNT3, C2orf15, ATP5F1C, ZBTB6, CALM2, RP11-288G3.4, FRMD4B, MOB1A, BTF3L4, GABARAPL2, NDUFB1, IQCK, RBBP9, CACUL1, SYNJ2BP, RNF138,
ENPP4, DYNLT1, FABP3, WARS2, POLR2K, COX16, SCAMP1, OSCP1, STMP1, MRPS6, DSTN, RAB5A, ZMYM1, NBDY, YIPF5, ATP6V1A, FBXO3, IER3IP1, NUDT12, ZNF880, NMI, KLHL28, CETN2, ZBTB44, BEX4,
UBE2N, ATL2, EMC2, STAU2, ZNF680, IFT74, SUCLG1, ZBTB43, DERA, MRPL42, SUB1, FXYD4, DIPK2A, MTFR1L, FPGT, UBE2D3, BBOX1, COMMD8, GON7, ZFR, TSTD1, MRPL39, RWDD2B, SYPL1, TBPL1,
POLR2B, MAPK1IP1L, ST7, LRIF1, COX6B1, NDUFB6, NECTIN3, H3-3B, API5, SDHD, ARL6, CD9, GOLGA7, MDH1, HMGN3, POLR2I, SKIL, IMMP2L, SERTAD3, SMIM26, PDHB, PEX13, CD47, RBX1, OSBPL10,
H3-3A, BPNT1, ABI1, TM9SF2, PLEKHF2, UBL5, ZDHHC13, RLF, B3GNT7, ZBTB33, IKZF5, TCTN3, ZNF502, PIGC, TWF1, SLC71A1, SPAST, ALG6, COX7A2L, MLF1, TAF7, PPIL1, ZNF443, GORAB, SMIM22

Transcription factor: ZNF420 (zinc finger protein 420)
